# Ketanserin BOSS

Organism: Homo sapiens
Source: Enrichr library DSigDB
Set type: genes related to a drug: targets, kinase assay hits, perturbation signatures and literature links
Resource: http://tanlab.ucdenver.edu/DSigDB/DSigDBv1.0/

Genes (23):
BDNF-AS, CD52, CYP2C19, CYP2C9, DDR2, DRD1, EHMT2, HPGD, HTR1A, HTR1B, HTR1D, HTR2A, HTR2B, HTR2C, HTR3A, HTR4, HTR5A, HTR7, HTT, MAOB, MAPT, P2RY2, SLC6A3
